Set: fatty acid binding
Species: Homo sapiens
Database: Harmonizome dataset GO Molecular Function Annotations 2015
Description: Interacting selectively and non-covalently with fatty acids, aliphatic monocarboxylic acids liberated from naturally occurring fats and oils by hydrolysis. (Gene Ontology, GO_0005504)
Link: http://amigo.geneontology.org/amigo/term/GO:0005504
Set type: molecular function

Genes (25):
- FABP4 (fatty acid binding protein 4)
- OXER1 (oxoeicosanoid receptor 1)
- PPARD (peroxisome proliferator activated receptor delta)
- ADH5 (alcohol dehydrogenase 5 (class III), chi polypeptide)
- NDUFAB1 (NADH:ubiquinone oxidoreductase subunit AB1)
- STX3 (syntaxin 3)
- PMP2 (peripheral myelin protein 2)
- PPARG (peroxisome proliferator activated receptor gamma)
- PTGDS (prostaglandin D2 synthase)
- FABP2 (fatty acid binding protein 2)
- FABP1 (fatty acid binding protein 1)
- S100A9 (S100 calcium binding protein A9)
- SCP2 (sterol carrier protein 2)
- SNCA (synuclein alpha)
- HNF4A (hepatocyte nuclear factor 4 alpha)
- ALOX5AP (arachidonate 5-lipoxygenase activating protein)
- UGT1A8 (UDP glucuronosyltransferase family 1 member A8)
- FABP3 (fatty acid binding protein 3)
- FABP5 (fatty acid binding protein 5)
- S100A8 (S100 calcium binding protein A8)
- FFAR4 (free fatty acid receptor 4)
- ACOX1 (acyl-CoA oxidase 1)
- APOC1 (apolipoprotein C1)
- ALB (albumin)
- VIL1 (villin 1)
